HuGE Navigator Gene-Phenotype Associations
Organism: Homo sapiens
Source: Harmonizome
Gene-phenotype associations extracted from published GWAS by automated text-mining

## Renal Tubular Transport, Inborn Errors
Genes: SLC22A12

## Maxillary Neoplasms
Genes: BRAF, IL1A, IL1B, KRAS, PIK3CA

## Anxiety, Separation
Genes: DRD4, OXT, OXTR, SLC6A3, SLC6A4, TFAP2B

## Exostoses, Multiple Hereditary
Genes: EXT1, EXT2

## Leukemia-Lymphoma, Adult T-Cell
Genes: JAK1, JAK3, KIR3DS1

## Femoral Fractures
Genes: ESR2, F2

## Signal Detection, Psychological
Genes: ADORA2A, ADRA2B, COMT, SLC6A4

## Schizophrenia, Disorganized
Genes: CNR1, SIGMAR1, SRR

## 46, XY Disorders of Sex Development
Genes: AR, MAMLD1, NR5A1, SRD5A2, WT1

## Endocrine System Diseases
Genes: CTLA4, F5, GNAS, MYH9, NSD1

## von Willebrand Diseases
Genes: F2, F5, ITGA2, ITGB3, MTHFR, VWF

## Factor VII Deficiency
Genes: F13A1, F2, F5, F7

## Peritoneal Diseases
Genes: FGFRL1, IL1RN, PGR, TNFSF13B, VEGFA

## Manifest Anxiety Scale
Genes: HTR2A

## Pulmonary Blastoma
An embryoma and malignant neoplasm of lung that derives_from tissues of the lung and derives_from pleura (a thin layer of tissue that covers the lungs and lines the interior wall of the chest cavity). It is most commonly effects children. (Human Disease Ontology, DOID_4765)
Genes: DICER1, TP53

## Pneumonia, Pneumococcal
Genes: FCGR2A, IL10, MASP2, MBL2, TLR2

## Mucopolysaccharidosis VII
A mucopolysaccharidosis characterized by a deficiency of the lysosomal enzyme beta-glucuronidase resulting in the inability to degrade glucuronic acid-containing glycosaminoglycans. (Human Disease Ontology, DOID_12803)
Genes: GUSB

## Sensory Deprivation
Genes: FGF2

## Leukemia, Biphenotypic, Acute
Genes: PRDM9

## Parvoviridae Infections
Genes: HBA1, IFNG, IL10, IL6, TGFB1, TNF

## Farmer's Lung
An extrinsic allergic alveolitis which is induced by the inhalation of spores (Aspergillus sp and thermophilic actinomycetes) in dust from moldy hay or straw. It is characterized by sudden onset, fever, cough, expectoration, and breathlessness. (Human Disease Ontology, DOID_14453)
Genes: CD14, TLR4, TNF

## Gastritis, Hypertrophic
Genes: TNF

## Bloom Syndrome
OMIM mapping confirmed by DO. [SN]. (Human Disease Ontology, DOID_2717)
Genes: BLM, BRCA1, BRCA2, FANCC, RMI1

## Wolman Disease
Genes: LIPA

## Pigmentation Disorders
Genes: CDKN2A, HFE, LOXL1, MC1R, TSC2

## Tinnitus
Tinnitus is an auditory perception that can be described as the experience of sound, in the ear or in the head, in the absence of external acoustic stimulation. (Human Phenotype Ontology, HP_0000360)
Genes: KCNE1, KCNE3, SLC12A2, SLC6A4

## Gingival Diseases
Genes: HLA-DQB1, IL1A, IL1B, IL1RN

## Diabetes Mellitus, Lipoatrophic
Genes: PDE3B

## Glycogen Storage Disease Type V
OMIM mapping confirmed by DO. [SN]. (Human Disease Ontology, DOID_2746)
Genes: ACE, ACTN3, AMPD1, CPT2, PPARGC1A, PYGM

## Hemianopsia
Partial or complete loss of vision in one half of the visual field of one or both eyes. (Human Phenotype Ontology, HP_0012377)
Genes: POLG

